Organism: Homo sapiens
Source: Harmonizome dataset GO Cellular Component Annotations
Set type: cellular component
Association: gene-cellular component associations from curated gene annotations
Measurement: association by literature curation

Genes (36):
- AZIN2 (antizyme inhibitor 2)
- B3GAT3 (beta-1,3-glucuronyltransferase 3)
- BCL9 (BCL9 transcription coactivator)
- BET1 (Bet1 golgi vesicular membrane trafficking protein)
- CCN2 (cellular communication network factor 2)
- COG3 (component of oligomeric golgi complex 3)
- COPZ2 (coat protein complex I subunit zeta 2)
- FKTN (fukutin)
- GBF1 (golgi brefeldin A resistant guanine nucleotide exchange factor 1)
- GOLGA2 (golgin A2)
- GOLGA5 (golgin A5)
- GOLGB1 (golgin B1)
- GOLIM4 (golgi integral membrane protein 4)
- GOSR1 (golgi SNAP receptor complex member 1)
- HOOK3 (hook microtubule tethering protein 3)
- KDELR1 (KDEL endoplasmic reticulum protein retention receptor 1)
- KDELR2 (KDEL endoplasmic reticulum protein retention receptor 2)
- LIMK2 (LIM domain kinase 2)
- MAN2A1 (mannosidase alpha class 2A member 1)
- MAP6D1 (MAP6 domain containing 1)
- MPPE1 (metallophosphoesterase 1)
- PHTF1 (putative homeodomain transcription factor 1)
- RAB30 (RAB30, member RAS oncogene family)
- RETREG1 (reticulophagy regulator 1)
- SCFD1 (sec1 family domain containing 1)
- SCYL1 (SCY1 like pseudokinase 1)
- SEC23IP (SEC23 interacting protein)
- SLC35H1 (solute carrier family 35 member H1)
- TMED10 (transmembrane p24 trafficking protein 10)
- TMED5 (transmembrane p24 trafficking protein 5)
- TRAPPC1 (trafficking protein particle complex subunit 1)
- TRAPPC4 (trafficking protein particle complex subunit 4)
- TRIP11 (thyroid hormone receptor interactor 11)
- TRPC7 (transient receptor potential cation channel subfamily C member 7)
- UBXN2A (UBX domain protein 2A)
- YIPF6 (Yip1 domain family member 6)

Gene set: cis-golgi network
The network of interconnected tubular and cisternal structures located at the convex side of the Golgi apparatus, which abuts the endoplasmic reticulum. (Gene Ontology, GO_0005801)
Link: http://amigo.geneontology.org/amigo/term/GO:0005801
